Transcription factor: FOXK2 (forkhead box K2)
Species: Homo sapiens
Database: ChEA3 tissue library, circulatory
Content: genes co-expressed with the factor in samples of this tissue

Co-expressed genes (300):
CNP, TCF3, FGD1, ZNF710, ANKRD13B, REXO1, GIT1, PIGQ, MTA1, TRIM65, PIAS4, INPP5E, HSF1, FAAP100, CPSF1, PWWP2B, CCNJL, TOR4A, EPHB2, HOXB5, DAB2IP, FBXL19, PRKAR1B, RARA, ZNF512B,
RAB11FIP3, PSMD4P1, DGKZ, SLAIN1, SIPA1, CASKIN2, WDR24, ASB6, SH3RF3, TUT1, HDAC7, FBXW9, ZNF282, CDH24, SIN3B, PNPLA6, BCAR1, ZNF775, ZNF524, BRF1, HPCAL1, STK35, CRACD, ATXN7L3, TMEM86A,
MAP3K11, ZNF71, SLC45A3, COL18A1, TSC2, DNM2, SHROOM2, FHOD1, PATZ1, BAHD1, TMEM184B, DOCK6, TBKBP1, RANBP3, REPIN1, TBC1D10B, ZNF205, PLCG1, CLDN15, FCSK, ZNF579, ZDHHC24, GORASP1, PRKD2, TEPSIN,
PLXND1, PLEKHG4, ORAI1, UBTD1, RPH3AL, KLHL26, FAM171A1, RGS19, TOP3B, KHSRP, MICALL1, RAI1, CSNK1E, SLC9A5, MARK2, SRC, TRAF7, CSK, ZNF358, PPP1R37, ZNF768, CARD10, FAM171A2, FBXO46, BAX,
ZDHHC8, SLC26A11, TRIM47, RNF44, BORCS6, LTB4R2, PACS2, HOXA6, NPLOC4, MEX3D, NHSL3, FOXO6, DUSP8P5, ZNF444, ZNF687, BRICD5, LRFN3, SYMPK, BICRA, TACSTD2, FUZ, CDK9, ZNF574, PXN, CBARP,
PAK4, HSPA12B, MED24, LYL1, JUP, NADK, HDAC10, SLC35E4, TXNRD2, B3GNT8, OPRL1, HOXB6, SHC2, HOXB4, TOB2, PHETA1, NDOR1, MINK1, MBOAT7, NBEAL2, ZNF653, ZSWIM4, MEN1, HOXB7, SPINDOC,
APLN, BBC3, MAP4K2, PRR29, ADAM15, SGSH, GRK2, SLC43A2, SLC4A11, TMEM94, RHPN1, GIGYF1, SAMD10, C6orf47, EFNA4, ZSCAN2, ADGRG1, PPM1F, GPR162, RNF166, TAOK2, SCARF1, SDCBP2, SLC12A9, ARVCF,
ANAPC2, CERS1, ZBTB45, ARAP3, GNAI2, EML3, SEMA6B, PLEKHG5, TMEM150A, GNA11, PGAP6, SAMD14, ZNF76, PRR12, SH2D3C, SSBP4, FIGNL2, TRPV4, RNF208, PMF1-BGLAP, CARM1, ZC3H4, GNB3, TCF15, RNPEPL1,
DEAF1, MAPK12, XAB2, PLXNB3, ABI3, SEMA3F, HOXB3, HES7, CLEC4GP1, TPRN, AC255361.1, TGFB1, DNAAF5, GGA3, CEL, XRCC1, AGFG2, TMEM201, CLCN7, CHMP6, CCDC188, CIC, FRAT1, ZNF74, VPS37B,
MAP2K7, TECPR1, NINL, FAM43A, TMEM102, TSPAN9, ELMO3, ARHGEF15, MARK4, RAPGEF1, SLC25A42, SCRIB, LLGL1, EHD4, CTXN1, HOXB8, NISCH, THEM6, CMTM1, TIGD5, SLC16A13, ICAM2, SGSM2, MIEF2, GMEB2,
DCAF15, ERF, ZDHHC1, TSPAN14, MED15, ZNF496, AP5B1, ARHGAP23, CCDC85B, MAP1S, ZNF581, RASIP1, HOXA4, ZMIZ2, DAPK3, SPTBN5, AC009336.19, WDTC1, ZNF219, GFER, ADAMTS7, INTS5, IP6K1, CC2D1A, ESAM,
ZFYVE19, CRIP2, DBNDD1, JAG2, LRSAM1, TMEM79, DLG4, TDRD10, PDGFB, NECTIN2, ZNF628, MTSS2, SGSM3, BAG6, FNDC11, TSPAN15, FBRSL1, SOX12, ZNF598, ETNK2, SH3GL1, ALKBH4, TSPAN11, TUBGCP6, NCKAP5L
